# Zfp217 (zinc finger protein 217) (part 2 of 3)

Organism: Mus musculus
Source: TFLink, small- and large-scale evidence

Targets, continued:
Gm42688, Gm42878, Gm42957, Gm43552, Gm43720, Gm43738, Gm49342, Gm49486, Gm5113, Gm527, Gm5447, Gm5464, Gm5468, Gm5475, Gm5617, Gm5784, Gm6871, Gm7008, Gm8113, Gm9776, Gm9903, Gm9949, Gm9955, Gm9958, Gmeb1,
Gmeb2, Gmfb, Gmip, Gmppb, Gmpr, Gmps, Gna11, Gna12, Gna13, Gna15, Gnai2, Gnai3, Gnao1, Gnas, Gnaz, Gnb1, Gnb2, Gng10, Gng12, Gng2, Gng5, Gng8, Gnl2, Gnl3, Gnl3l,
Gnpat, Gnpda1, Gnpda2, Gnpnat1, Gnptab, Gnptg, Gns, Golga1, Golga4, Golga5, Golga7, Golgb1, Golim4, Golm1, Golm2, Golph3, Gon4l, Gopc, Gorasp1, Gosr1, Gosr2, Got1, Gpam, Gpank1, Gpatch2,
Gpatch3, Gpatch4, Gpatch8, Gpbp1, Gpbp1l1, Gpc1, Gpc2, Gpc3, Gpc4, Gpcpd1, Gpd1l, Gpd2, Gphr, Gpi1, Gpkow, Gpn1, Gpr135, Gpr137, Gpr137c, Gpr153, Gpr155, Gpr160, Gpr176, Gpr180, Gpr19,
Gpr4, Gpr75, Gprasp2, Gprc5b, Gps1, Gpsm2, Gpx1, Gpx4, Gramd1a, Gramd2a, Gramd4, Grb2, Grcc10, Grhl1, Grhl3, Grina, Grip1, Gripap1, Grk3, Grk6, Grpel1, Grpel2, Grsf1, Grtp1, Gsk3a,
Gsk3b, Gspt1, Gspt2, Gss, Gstcd, Gstm1, Gstm3, Gstm4, Gstm5, Gstm7, Gsto1, Gsto2, Gstp1, Gstt2, Gstt3, Gstz1, Gtf2a1, Gtf2a2, Gtf2b, Gtf2e2, Gtf2h3, Gtf2h5, Gtf2i, Gtf3a, Gtf3c1,
Gtf3c3, Gtf3c4, Gtf3c6, Gtpbp1, Gtpbp10, Gtpbp3, Gtpbp4, Gtpbp6, Gtpbp8, Gucd1, Guf1, Guk1, Gusb, Gxylt1, H13, H1f1, H1f10, H1f2, H1f3, H1f4, H1f5, H2-K1, H2-Q4, H2ac1, H2ac10,
H2ac11, H2ac12, H2ac13, H2ac15, H2ac18, H2ac20, H2ac22, H2ac23, H2ac25, H2ac4, H2ac6, H2ac7, H2ac8, H2aj, H2ax, H2az1, H2az2, H2bc1, H2bc12, H2bc18, H2bc21, H2bc3, H2bc4, H2bc7, H2bc9,
H3-3a, H3c1, H3c2, H4c1, H6pd, Habp4, Hacd2, Hacd4, Hace1, Hacl1, Hadha, Hadhb, Hagh, Haghl, Hap1, Harbi1, Hars1, Hars2, Has2, Hat1, Haus1, Haus3, Haus4, Haus5, Haus7,
Haus8, Hbegf, Hbp1, Hbs1l, Hccs, Hcfc2, Hck, Hcn2, Hcn3, Hdac1, Hdac10, Hdac5, Hdac6, Hddc2, Hddc3, Hdgf, Hdgfl2, Hdhd2, Hdhd5, Hdlbp, Heatr1, Heatr3, Heatr5a, Hebp1, Hebp2,
Heca, Hectd1, Hectd2, Hectd3, Hectd4, Hells, Helz, Hemk1, Hemk2, Hepacam2, Herc2, Herc3, Herc4, Herpud1, Hes1, Hes6, Hexa, Hexb, Hexd, Hexim1, Hexim2, Hgh1, Hgs, Hgsnat, Hhex,
Hibadh, Hibch, Hid1, Hif1a, Hif1an, Hif3a, Hikeshi, Hilpda, Hinfp, Hint2, Hint3, Hip1, Hip1r, Hipk1, Hipk2, Hipk3, Hira, Hirip3, Hist1h2ap, Hjurp, Hk2, Hltf, Hlx, Hmbs, Hmcn2,
Hmg20b, Hmga1, Hmgb1, Hmgb3, Hmgcl, Hmgcr, Hmgcs1, Hmgn1, Hmgn2, Hmgn5, Hmgxb3, Hmgxb4, Hmmr, Hmox1, Hmox2, Hnrnpa0, Hnrnpa1, Hnrnpa2b1, Hnrnpa3, Hnrnpab, Hnrnpc, Hnrnpd, Hnrnpf, Hnrnph1, Hnrnph2,
Hnrnph3, Hnrnpk, Hnrnpl, Hnrnpm, Hnrnpu, Hnrnpul2, Hoga1, Homer1, Homer3, Homez, Hook1, Hook3, Hoxa4, Hoxc13, Hoxd8, Hp1bp3, Hpcal1, Hpdl, Hpf1, Hpn, Hprt1, Hps1, Hps3, Hps4, Hps6,
Hras, Hrob, Hs1bp3, Hs2st1, Hs3st1, Hs3st3a1, Hs3st3b1, Hs3st4, Hs3st6, Hs6st1, Hscb, Hsd17b10, Hsd17b12, Hsd17b4, Hsd17b8, Hsd3b7, Hsdl1, Hsf1, Hsf2, Hsf2bp, Hsp90aa1, Hsp90ab1, Hsp90b1, Hspa12a, Hspa12b,
Hspa13, Hspa14, Hspa1a, Hspa1b, Hspa1l, Hspa4, Hspa4l, Hspa5, Hspa8, Hspa9, Hspb8, Hspb9, Hspbap1, Hspbp1, Hspe1, Hspg2, Hsph1, Htatip2, Htatsf1, Htra3, Hus1, Huwe1, Hvcn1, Hyal1, Hyal3,
Hycc1, Hycc2, Hyi, Hykk, Hyou1, Hypk, Iah1, Iars1, Iars2, Iba57, Ica1, Icam1, Ice1, Icmt, Icosl, Id1, Id2, Id3, Idh2, Idh3a, Idh3b, Idh3g, Idi1, Idnk, Ids,
Idua, Ier2, Ier3, Ier3ip1, Ier5l, Iffo1, Iffo2, Ifi30, Ifnar1, Ifngr1, Ifrd1, Ift140, Ift172, Ift20, Ift25, Ift27, Ift38, Ift43, Ift46, Ift52, Ift54, Ift56, Ift57, Ift80, Ift81,
Ift88, Igf1r, Igf2bp1, Igf2bp2, Igf2r, Igfbp2, Igfbpl1, Igsf10, Igsf3, Igsf8, Igsf9, Igsf9b, Ik, Ikbip, Ikbkb, Ikbkg, Ikzf2, Ikzf5, Il17ra, Il17rc, Il1r1, Il4i1, Il4ra, Il6st, Ildr1,
Ilf2, Ilf3, Ilk, Ilkap, Immp2l, Immt, Imp4, Impa2, Impact, Impdh1, Impdh2, Inafm1, Inafm2, Inca1, Incenp, Inf2, Ing1, Ing2, Ing5, Inha, Inhca, Inip, Inka2, Ino80, Ino80b,
Ino80e, Inpp5a, Inpp5e, Inpp5f, Inpp5k, Inppl1, Insig1, Insl6, Ints1, Ints10, Ints11, Ints12, Ints13, Ints14, Ints2, Ints4, Ints5, Ints6, Ints6l, Ints7, Ints8, Intu, Invs, Ip6k2, Ipmk,
Ipo13, Ipo4, Ipo5, Ipo7, Ipo8, Ipo9, Ipp, Ippk, Iqcb1, Iqcc, Iqcg, Iqck, Iqgap1, Iqgap2, Iqgap3, Iqsec1, Irak1, Irak4, Ireb2, Irf1, Irf2bp1, Irf2bp2, Irf6, Irf8, Irs2,
Irx2, Isca1, Isca2, Iscu, Isg20l2, Ism2, Isoc1, Isy1, Isyna1, Itch, Itga2b, Itga6, Itga9, Itgb1, Itgb3bp, Itgb4, Itm2b, Itm2c, Itpa, Itpk1, Itpka, Itpkc, Itpr1, Itpr3, Itprip,
Itpripl1, Itsn1, Itsn2, Ivd, Ivns1abp, Iws1, Izumo1, Izumo4, Jade1, Jade3, Jag1, Jag2, Jagn1, Jak1, Jak2, Jak3, Jakmip1, Jam3, Jarid2, Jdp2, Jkamp, Jmjd1c, Jmjd4, Jmjd6, Jmjd7,
Jmjd8, Jmy, Josd1, Jpt1, Jpt2, Jtb, Jun, Junb, Jup, Kank1, Kank2, Kank3, Kank4, Kansl1, Kansl1l, Kansl2, Kansl3, Kars1, Kat14, Kat2a, Kat5, Kat6a, Kat6b, Kat7, Katna1,
Katnal1, Katnb1, Katnbl1, Katnip, Kazn, Kbtbd2, Kbtbd3, Kbtbd4, Kbtbd6, Kbtbd8, Kcmf1, Kcnab2, Kcnc3, Kcng1, Kcnh2, Kcnip2, Kcnip3, Kcnj10, Kcnk6, Kcnn1, Kcnn2, Kcnn3, Kcnq1, Kcnq2, Kctd1,
Kctd10, Kctd12, Kctd13, Kctd17, Kctd18, Kctd19, Kctd2, Kctd20, Kctd21, Kctd5, Kctd6, Kctd9, Kdelr1, Kdelr2, Kdg4, Kdm1a, Kdm1b, Kdm2b, Kdm3a, Kdm4a, Kdm4b, Kdm4c, Kdm5a, Kdm5b, Kdm6a,
Kdm7a, Kdsr, Khdc3, Khdc4, Khdrbs1, Khdrbs3, Khk, Khnyn, Khsrp, Kiaa0100, Kiaa1522, Kidins220, Kif11, Kif13a, Kif13b, Kif14, Kif15, Kif16b, Kif17, Kif18a, Kif18b, Kif1a, Kif1b, Kif1c, Kif20b,
Kif21b, Kif22, Kif24, Kif2a, Kif2c, Kif3a, Kif3b, Kif5b, Kif5c, Kif7, Kif9, Kifbp, Kifc1, Kifc2, Kifc5b, Kin, Kiss1r, Kit, Kiz, Klc1, Klc2, Klc3, Klf10, Klf11, Klf13,
Klf16, Klf2, Klf3, Klf4, Klf5, Klf7, Klf8, Klhdc1, Klhdc10, Klhdc2, Klhdc3, Klhdc8b, Klhdc9, Klhl10, Klhl11, Klhl12, Klhl17, Klhl18, Klhl2, Klhl20, Klhl21, Klhl22, Klhl24, Klhl25, Klhl26,
Klhl28, Klhl29, Klhl36, Klhl42, Klhl7, Klhl8, Kmt2a, Kmt2b, Kmt2d, Kmt2e, Kmt5a, Kmt5b, Kmt5c, Knl1, Knop1, Knstrn, Kntc1, Kpna1, Kpna2, Kpna3, Kpna4, Kpna6, Kpnb1, Krabd3, Krcc1,
Kremen1, Krit1, Krr1, Krtcap2, Krtcap3, Ksr2, Kti12, Ktn1, Kyat1, L1td1, L2hgdh, L3hypdh, L3mbtl2, Lactb2, Lage3, Lama5, Lamc1, Lamp1, Lamp2, Lamtor2, Lamtor5, Lancl1, Lancl2, Lap3, Laptm4a,
Large1, Large2, Larp1, Larp1b, Larp4b, Larp7, Lars1, Lasp1, Lats1, Lbhd1, Lbr, Lca5l, Lclat1, Lcmt1, Lcmt2, Lcor, Lcorl, Ldah, Ldb1, Ldha, Ldlrad3, Lemd2, Lemd3, Leng1, Leng8,
Leprot, Letm1, Lfng, Lgals8, Lgmn, Lgr4, Lhfpl2, Lhfpl4, Lhfpl5, Lhfpl6, Lhpp, Lias, Lifr, Lig1, Lig3, Lig4, Limd1, Limk2, Lims1, Lin28a, Lin37, Lin52, Lin54, Lin7c, Lin9,
Lingo3, Lins1, Lipa, Lipt1, Lipt2, Litaf, Lix1l, Llgl1, Llgl2, Llph, Lman1, Lman2l, Lmbr1, Lmbr1l, Lmbrd1, Lmbrd2, Lmf2, Lmna, Lmnb1, Lmnb2, Lmtk2, Lnpk, Lnx2, Lonp1, Lonp2,
Lonrf1, Lpar2, Lpcat2, Lpcat3, Lpgat1, Lpin1, Lpin2, Lpin3, Lratd2, Lrba, Lrch1, Lrch4, Lrfn3, Lrif1, Lrig1, Lrig2, Lrig3, Lrp1, Lrp11, Lrp4, Lrp6, Lrr1, Lrrc1, Lrrc10b, Lrrc14,
Lrrc2, Lrrc20, Lrrc24, Lrrc28, Lrrc3, Lrrc36, Lrrc40, Lrrc41, Lrrc42, Lrrc45, Lrrc46, Lrrc47, Lrrc56, Lrrc58, Lrrc59, Lrrc61, Lrrc75a, Lrrc8a, Lrrc8b, Lrrc8c, Lrrc8d, Lrrc9, Lrrcc1, Lrrfip1, Lrrfip2,
Lrriq3, Lrriq4, Lrrn1, Lrsam1, Lsg1, Lsm1, Lsm11, Lsm12, Lsm14a, Lsm14b, Lsm2, Lsm3, Lsm4, Lsm5, Lsm7, Lss, Lta4h, Ltbp1, Ltbp2, Ltbp4, Ltn1, LTO1, Luc7l, Lurap1l, Luzp1,
Lxn, Ly75, Lyar, Lyn, Lypla1, Lypla2, Lyplal1, Lyrm1, Lyrm2, Lyrm9, Lyset, Lysmd3, Lzic, Lztfl1, Lzts2, M1ap, Mab21l3, Maco1, Macrod2, Macroh2a1, Mad1l1, Mad2l1, Mad2l1bp, Mad2l2, Madd,
Maea, Mael, Mafa, Mafb, Mafk, Mageb3, Maged1, Mageh1, Magi1, Magi3, Maip1, Mak16, Malsu1, Malt1, Mamstr, Man1a, Man1a2, Man2a1, Man2a2, Man2b1, Man2c1, Manba, Manf, Maoa, Map1a,
Map1b, Map1lc3b, Map1s, Map2k1, Map2k2, Map2k3, Map2k4, Map2k6, Map3k1, Map3k10, Map3k12, Map3k14, Map3k2, Map3k3, Map3k7, Map3k8, Map3k9, Map4, Map4k2, Map4k5, Map7, Map7d1, Mapda, Mapk1, Mapk11,
Mapk13, Mapk14, Mapk15, Mapk1ip1, Mapk3, Mapk6, Mapk8, Mapk8ip1, Mapk8ip2, Mapk8ip3, Mapkap1, Mapkapk2, Mapkapk3, Mapkapk5, Mapkbp1, Mapre1, Mapre2, Mapt, Marchf11, Marchf2, Marchf3, Marchf5, Marchf6, Marchf8, Marcks,
Marcksl1, Marf1, Mark2, Mark3, Mark4, Mars1, Mars2, Marveld1, Maskbp3, Mast1, Mast3, Mast4, Mastl, Mat2a, Mat2b, Matcap1, Matn3, Mavs, Mbd2, Mbd5, Mbd6, Mblac1, Mbnl2, Mboat2, Mboat7,
Mbtd1, Mbtps1, Mcam, Mcat, Mccc2, Mcee, Mcf2l, Mcfd2, Mcl1, Mcm10, Mcm2, Mcm3, Mcm3ap, Mcm4, Mcm6, Mcm7, Mcm8, Mcoln1, Mcrip1, Mcrip2, Mctp2, Mcts1, Mcts2, Mcu, Mdh2,
Mdk, Mdm2, Mdp1, Me2, Mea1, Meaf6, Meak7, Mecp2, Mecr, Med1, Med10, Med13, Med15, Med16, Med17, Med18, Med20, Med21, Med22, Med24, Med25, Med26, Med28, Med29, Med30,
Med4, Med6, Med8, Med9, Mef2a, Mef2d, Megf11, Megf6, Megf8, Megf9, Meiob, Meioc, Melk, Memo1, Men1, Mepce, Mesd, Mest, Met, Metap1, Metap1d, Metap2, Metrn, Metrnl, Mettl1,
Mettl13, Mettl15, Mettl16, Mettl18, Mettl2, Mettl21a, Mettl22, Mettl23, Mettl25b, Mettl26, Mettl27, Mettl28, Mettl5, Mettl6, Mettl9, Mex3b, Mex3c, Mex3d, Mfap1a, Mfap1b, Mfap3, Mff, Mfge8, Mfhas1, Mfn1,
Mfn2, Mfng, Mfsd11, Mfsd12, Mfsd6l, Mgarp, Mgat1, Mgat2, Mgat4a, Mgat4b, Mgme1, Mgmt, Mgrn1, Mia2, Mia3, Mib1, Mical1, Mical2, Mical3, Micall2, Micos10, Micu1, Micu2, Mid1ip1, Mideas,
Midn, Mief1, Mief2, Mier1, Mier2, Mier3, Mif, Mif4gd, Miga1, Miga2, Mims1, Mims2, Mindy1, Mindy3, Mink1, Minpp1, Mipep, Mipol1, Mis12, Mis18a, Misp, Misp3, Mitd1, Mix23, Mki67,
Mkks, Mknk2, Mkrn1, Mkrn2, Mkrn3, Mlec, Mlf1, Mlf2, Mlh1, Mlh3, Mllt1, Mllt10, Mllt11, Mllt3, Mllt6, Mlst8, Mlxipl, Mlycd, Mmaa, Mmab, Mmachc, Mmadhc, Mmd, Mme, Mmgt1,
Mmgt2, Mmp11, Mmp17, Mmp2, Mms19, Mms22l, Mn1, Mnat1, Mnmip1, Mns1, Mnx1, Moap1, Mob1a, Mob1b, Mob2, Mob3a, Mob3b, Mob4, Mocs1, Mocs2, Mocs3, Mogs, Mok, Mon2, Morc2a,
Morc3, Morf4l2, Morn1, Morn4, Morn5, Mospd1, Mospd2, Mospd3, Mov10, Mpc1, Mpc2, Mpg, Mphosph10, Mphosph6, Mphosph8, Mphosph9, Mpi, Mplkip, Mpnd, Mpp3, Mpp7, Mprip, Mpst, Mpv17, Mpv17l,
Mpv17l2, Mpz, Mpzl1, Mpzl2, Mre11a, Mreg, Mrfap1, Mrgbp, Mri1, Mrm1, Mrm2, Mrm3, Mrnip, Mroh1, Mroh8, Mrpl1, Mrpl10, Mrpl12, Mrpl13, Mrpl14, Mrpl15, Mrpl16, Mrpl17, Mrpl18, Mrpl2,
Mrpl20, Mrpl22, Mrpl24, Mrpl28, Mrpl30, Mrpl33, Mrpl35, Mrpl37, Mrpl38, Mrpl39, Mrpl40, Mrpl41, Mrpl42, Mrpl43, Mrpl45, Mrpl46, Mrpl47, Mrpl48, Mrpl49, Mrpl50, Mrpl51, Mrpl52, Mrpl53, Mrpl55, Mrpl57,
Mrpl58, Mrpl9, Mrps10, Mrps11, Mrps12, Mrps14, Mrps16, Mrps18a, Mrps18b, Mrps2, Mrps21, Mrps23, Mrps24, Mrps25, Mrps26, Mrps27, Mrps30, Mrps31, Mrps33, Mrps34, Mrps35, Mrps5, Mrps6, Mrps7, Mrps9,
Mrrf, Mrtfa, Mrtfb, Msantd2, Msh2, Msh3, Msh5, Msh6, Msi1, Msi2, Msl1, Msl2, Msl3, Msmo1, Msn, Msrb1, Msto1, Mt1, Mta1, Mta3, Mtap, Mtbp, Mtch2, Mtcl1, Mtcp1,
Mtdh, Mterf2, Mterf3, Mterf4, Mtf1, Mtf2, Mtfmt, Mtfr1, Mtfr1l, Mtfr2, Mtg1, Mthfd1l, Mthfsd, Mtif2, Mtln, Mtmr10, Mtmr11, Mtmr14, Mtmr2, Mtmr3, Mtmr4, Mtmr6, Mtmr7, Mtnap1, Mto1,
Mtor, Mtpap, Mtpn, Mtr, Mtres1, Mtrf1l, Mtss2, Mturn, Mtus1, Mtus2, Mtx1, Mtx2, Mul1, Mus81, Mutyh, Mvd, Mvk, Mxd1, Mxd3, Mxd4, Mxi1, Mxra7, Myadm, Myb, Mybbp1a,
Mybl2, Myc, Mycbp, Mycbp2, Mycn, Mydgf, Myef2, Myh14, Myh9, Myl12a, Myl12b, Myl4, Mylip, Mylk, Mynn, Myo10, Myo18a, Myo1b, Myo1e, Myo5a, Myo5c, Myo6, Myo9a, Myo9b, Myrf,
Mysm1, Myzap, Mzf1, Mzt2, N4bp1, N4bp2, N4bp2l1, N4bp2l2, N4bp3, Naa10, Naa15, Naa16, Naa20, Naa25, Naa50, Naaa, Nabp1, Nabp2, Nacc1, Nacc2, Nadk, Nadk2, Nadsyn1, Nae1, Naf1,
Naglu, Nalf2, Nampt, Nanog, Nanos1, Nans, Nap1l4, Napa, Napb, Napepld, Napg, Nars2, Nat10, Nat8l, Natd1, Nav2, Naxe, Nbea, Nbeal1, Nbeal2, Nbn, Nbr1, Ncan, Ncapd2, Ncapg2,
Ncaph, Ncaph2, Ncbp1, Ncbp3, Ncdn, Nceh1, Nck1, Nck2, Nckap1, Nckipsd, Ncln, Ncoa1, Ncoa2, Ncoa4, Ncoa5, Ncoa7, Ncor2, Ndc80, Nde1, Ndel1, Ndfip2, Ndor1, Ndrg1, Ndrg3, Ndrg4,
Ndufa11, Ndufa13, Ndufa2, Ndufa3, Ndufa5, Ndufa6, Ndufa7, Ndufa8, Ndufa9, Ndufab1, Ndufaf1, Ndufaf3, Ndufaf4, Ndufaf6, Ndufaf8, Ndufb10, Ndufb11, Ndufb3, Ndufb5, Ndufb6, Ndufb8, Ndufb9, Ndufc1, Ndufc2, Ndufs1,
Ndufs3, Ndufs5, Ndufs6, Ndufs7, Ndufs8, Ndufv1, Ndufv2, Ndufv3, Necab3, Necap2, Nectin1, Nectin2, Nedd1, Nedd4, Nefh, Negr1, Neil2, Neil3, Nek11, Nek2, Nek6, Nek9, Nelfa, Nelfb, Nelfcd,
Nelfe, Nemf, Nemp1, Nemp2, Nenf, Net1, Neu1, Neu3, Neurl1b, Neurl2, Neurod1, Nf1, Nf2, Nfasc, Nfat5, Nfatc2ip, Nfe2l1, Nfe2l2, Nfib, Nfkb2, Nfkbia, Nfkbid, Nfkbie, Nfkbil1, Nfkbiz,
Nfs1, Nfu1, Nfx1, Nfxl1, Nfya, Nfyb, Ngdn, Ngf, Ngly1, Nherf1, Nhp2, Nhsl1, Niban2, Nicn1, Nid1, Nid2, Ninj1, Ninl, Nip7, Nipa2, Nipbl, Nipsnap1, Nipsnap3b, Nisch, Nit1,
Nit2, Nkain1, Nkap, Nkd1, Nkd2, Nkiras2, Nkrf, Nkx3-1, Nkx6-2, Nle1, Nlgn2, Nlk, Nln, Nlrx1, Nmb, Nmd3, Nme1, Nme4, Nmnat1, Nmnat2, Nmrk1, Nmt2, Nnat, Noa1, Noazfp,
Nob1, Noc2l, Noc3l, Noct, Nod2, Nol11, Nol8, Nol9, Nolc1, Nom1, Nomo1, Nono, Nop10, Nop2, Nop56, Nop58, Nop9, Nos1ap, Nosip, Notch3, Nova2, Noxo1, Npc1, Npc2, Npcd,
Npdc1, Npepl1, Npepps, Nphp1, Nphp3, Nphp4, Nphs1, Npl, Nploc4, Npm1, Nppc, Nprl3, Nptx2, Nptxr, Nqo1, Nr0b1, Nr1d1, Nr1d2, Nr2c2, Nr2c2ap, Nr2f6, Nr3c2, Nr4a1, Nr4a2, Nr5a2,
Nr6a1, Nradd, Nras, Nrbf2, Nrbp1, Nrdc, Nrep, Nrf1, Nrg4, Nrip1, Nrip3, Nrm, Nrtn, Nrxn2, Nsd1, Nsd2, Nsd3, Nsdhl, Nsf, Nsfl1c, Nsmce1, Nsmce2, Nsmce3, Nsmce4a, Nsmf,
Nsun2, Nsun3, Nsun5, Nsun6, Nt5c, Nt5c3, Nt5c3b, Nt5dc1, Nt5dc3, Ntan1, Ntaq1, Ntf5, Nthl1, Ntmt1, Nuak1, Nuak2, Nubp2, Nubpl, Nucb1, Nucleolin, Nudc, Nudcd1, Nudcd2, Nudt1, Nudt16,
Nudt16l1, Nudt18, Nudt2, Nudt22, Nudt3, Nudt4, Nudt5, Nudt6, Nudt7, Nudt8, Nudt9, Nuf2, Nufip2, Numb, Nup107, Nup133, Nup153, Nup155, Nup188, Nup205, Nup210, Nup214, Nup35, Nup42, Nup43,
Nup54, Nup58, Nup62cl, Nup85, Nup88, Nup93, Nupr1, Nupr2, Nus1, Nvl, Nxf1, Nxn, Nxpe3, Nxt1, Nxt2, Nyap1, Oaf, Oard1, Oat, Oaz1, Oaz2, Obsl1, Ocel1, Ocrl, Odad1,
Odad3, Odad4, Odc1, Odf2, Odf2l, Odr4, Ofd1, Ogdh, Ogdhl, Ogfod2, Ogfr, Ogfrl1, Ogg1, Ola1, Olfm1, Oma1, Onecut1, Opa3, Opn3, Optn, Orai1, Orc1, Orc3, Orc4, Orc6,
Ormdl2, Ormdl3, Osbp, Osbp2, Osbpl11, Osbpl1a, Osbpl3, Osbpl5, Osbpl6, Osbpl7, Osbpl8, Osbpl9, Oscp1, Osgep, Osgepl1, Osgin2, Ost4, Ostc, Ostf1, Ostm1, Otub2, Otud1, Otud3, Otud4, Otud5,
Otud6b, Otud7a, Otud7b, Otulin, Oxa1l, Oxct1, Oxld1, Oxr1, Oxsm, Oxsr1, P2ry1, P2ry2, P3h1, P4ha2, P4hb, P4htm, Pa2g4, Pabir1, Pabir2, Pabpc1, Pabpc4, Pabpc4l, Pacc1, Pacrgl, Pacs2,
Pacsin2, Pacsin3, Padi2, Padi3, Paf1, Pafah1b1, Pafah1b2, Pafah2, Pag1, Pagr1a, Pagr1b, Paics, Paip1, Paip2, Paip2b, Pak2, Pakap, Palm, Palm3, Pals1, Pals2, Pam, Pam16, Pan2, Pan3,
Pank1, Pank3, Pank4, Panx1, Paox, Papola, Papolg, Papss1, Paqr3, Paqr4, Paqr5, Paqr6, Paqr7, Paqr8, Pard3, Pard6a, Pard6b, Pard6g, Parg, Park7, Parl, Parm1, Parn, Parp3, Parp4,
Pars2, Pask, Patl1, Patz1, Pawr, Paxbp1, Paxip1, Pbdc1, Pbld1, Pbld2, Pbrm1, Pbx3, Pbx4, Pcbd2, Pcbp2, Pcbp3, Pcbp4, Pcca, Pccb, Pcdh17, Pcdh9, Pcdhga7, Pced1a, Pcf11, Pcgf1,
Pcgf2, Pcgf3, Pcgf5, Pcgf6, Pcid2, Pcif1, Pclo, Pcm1, Pcmt1, Pcmtd1, Pcmtd2, Pcna, Pcnp, Pcnt, Pcnx1, Pcnx4, Pcolce, Pcsk4, Pcsk5, Pctp, Pcx, Pcyox1l, Pcyt2, Pdap1, Pdcd10,
Pdcd11, Pdcd2, Pdcd2l, Pdcd4, Pdcd5, Pdcd6ip, Pdcl3, Pde12, Pde3b, Pde4a, Pde4c, Pde5a, Pde6d, Pde7a, Pdgfa, Pdgfb, Pdha1, Pdhb, Pdia3, Pdia5, Pdia6, Pdik1l, Pdk1, Pdk3, Pdlim1,
Pdlim5, Pdlim7, Pdp1, Pdpk1, Pdpn, Pdpr, Pdrg1, Pds5a, Pdss1, Pdss2, Pdxdc1, Pdxk, Pdxp, Pdzd11, Pdzd8, Pea15a, Peak1, Pebp1, Pecr, Peds1, Peg10, Peg3, Peli1, Pelo, Pepd,
Per3, Pet117, Pex10, Pex11a, Pex11b, Pex11g, Pex12, Pex13, Pex14, Pex16, Pex26, Pex5, Pex6, Pex7, Pfdn1, Pfdn2, Pfdn5, Pfdn6, Pfkfb1, Pfkfb2, Pfkfb3, Pfkfb4, Pfkl, Pfkm, Pfkp,
Pfn1, Pgam5, Pgap1, Pgap2, Pgbd5, Pgd, Pgghg, Pggt1b, Pgk1, Pgls, Pgm1, Pgm2, Pgm2l1, Pgm3, Pgp, Pgpep1, Pgrmc1, Pgrmc2, Pgs1, Phactr4, Phax, Phb1, Phb2, Phc2, Pheta1,
Pheta2, Phf1, Phf12, Phf14, Phf20, Phf21a, Phf23, Phf3, Phf5a, Phf6, Phf7, Phf8, Phgdh, Phip, Phka1, Phkg2, Phlda1, Phlda3, Phldb1, Phlpp1, Phospho1, Phospho2, Phox2a, Phrf1, Phtf1,
Phtf2, Phyh, Phyhipl, Phykpl, Pi4k2b, Pi4ka, Pias1, Pias3, Pias4, Picalm, Pick1, Pidd1, Pierce2, Pif1, Piga, Pigb, Pigf, Pigk, Pigl, Pign, Pigo, Pigp, Pigq, Pigs, Pigt,
Pigv, Pigyl, Pih1d1, Pik3c2a, Pik3ca, Pik3cb, Pik3cd, Pik3ip1, Pik3r1, Pik3r2, Pik3r3, Pik3r4, Pik3r5, Pim2, Pimreg, Pin1, Pink1, Pinlyp, Pinx1, Pip4k2a, Pip4k2c, Pip4p1, Pip5k1a, Pip5k1b, Pip5k1c,
Pip5kl1, Pisd, Pithd1, Pitpna, Pitpnb, Pitpnc1, Pja2, Pjvk, Pkd1, Pkd2l2, Pkia, Pkig, Pkm, Pkn1, Pkn2, Pkn3, Pkp2, Pkp4, Pla2g12a, Pla2g15, Pla2g2c, Plaa, Plag1, Plagl1, Plagl2,
Plbd2, Plcb3, Plcb4, Plcd1, Plcd3, Plcg2, Plcxd2, Pld2, Pld3, Pld6, Plec, Plek2, Plekha1, Plekha3, Plekha5, Plekha8, Plekhb1, Plekhf2, Plekhg1, Plekhg2, Plekhg5, Plekhh2, Plekhh3, Plekhm1, Plekhm2,
Plekhm3, Plekho2, Plgrkt, Plin2, Plin3, Plin5, Plk1, Plk2, Plk3, Pllp, Plod2, Plod3, Plp2, Plpp1, Plpp2, Plpp5, Plppr2, Plrg1, Pls1, Pls3, Plscr1, Plscr3, Pltp, Plxna3, Plxnb1,
Plxnd1, Pmaip1, Pmel, Pmf1, Pml, Pmm1, Pmm2, Pmpca, Pmpcb, Pms2, Pmvk, Pnkd, Pnkp, Pnldc1, Pnma2, Pnma8b, Pnn, Pnp, Pnpla2, Pnpla3, Pnpla7, Pnpla8, Pnpt1, Pnrc1, Pnrc2,
Poc1a, Pofut1, Poglut1, Pogz, Pola1, Pola2, Polb, Pold1, Pold3, Pold4, Poldip2, Poldip3, Pole, Pole4, Polg, Polh, Polm, Poln, Polq, Polr1a, Polr1b, Polr1c, Polr1d, Polr1e, Polr1f,
Polr1g, Polr1h, Polr1has, Polr2a, Polr2b, Polr2c, Polr2d, Polr2f, Polr2g, Polr2h, Polr2i, Polr2j, Polr2k, Polr2l, Polr3c, Polr3d, Polr3e, Polr3f, Polr3gl, Polr3h, Polrmt, Pom121, Pomgnt1, Pomgnt2, Pomk,
Pomp, Pomt1, Pon3, Pop1, Pop5, Pop7, Por, Porcn, Pot1b, Pou2f2, Pou4f1, Pou5f1, Ppa1, Ppa2, Ppard, Ppargc1b, Ppat, Ppcdc, Ppcs, Ppfia1, Ppfia3, Ppfibp1, Ppfibp2, Pphln1, Ppia,
Ppib, Ppic, Ppid, Ppie, Ppif, Ppil1, Ppil2, Ppil4, Ppil6, Ppip5k1, Ppm1a, Ppm1b, Ppm1d, Ppm1f, Ppm1g, Ppm1j, Ppm1l, Ppm1m, Ppme1, Ppp1ca, Ppp1cb, Ppp1r10, Ppp1r12a, Ppp1r12b, Ppp1r12c,
Ppp1r13b, Ppp1r13l, Ppp1r14a, Ppp1r14b, Ppp1r15b, Ppp1r16b, Ppp1r18, Ppp1r1a, Ppp1r2, Ppp1r21, Ppp1r35, Ppp1r36dn, Ppp1r37, Ppp1r3b, Ppp1r3c, Ppp1r3e, Ppp1r3f, Ppp1r7, Ppp1r8, Ppp1r9b, Ppp2ca, Ppp2cb, Ppp2r1a, Ppp2r1b, Ppp2r2a,
Ppp2r2d, Ppp2r5a, Ppp2r5b, Ppp2r5d, Ppp3ca, Ppp3cb, Ppp3cc, Ppp3r1, Ppp4c, Ppp4r1, Ppp4r2, Ppp5c, Ppp6c, Ppp6r1, Ppp6r3, Pprc1, Ppt1, Pptc7, Ppwd1, Pqbp1, Pradc1, Prag1, Pramel13, Prcc, Prcp,
Prdm1, Prdm10, Prdm11, Prdm4, Prdm5, Prdx1, Prdx3, Prdx4, Prdx6, Preb, Prelid1, Prelid2, Prelid3b, Prep, Prepl, Prex1, Prickle1, Prim1, Prim2, Prima1, Primpol, Prkaa1, Prkaa2, Prkab1, Prkab2,
Prkaca, Prkacb, Prkag1, Prkag2, Prkar1a, Prkar1b, Prkar2a, Prkar2b, Prkca, Prkcd, Prkcg, Prkci, Prkcsh, Prkcz, Prkd2, Prkdc, Prkra, Prkrip1, Prkx, Prmt2, Prmt5, Prmt7, Prmt9, Prn, Prnp,
Prob1, Prodh, Prorp, Prorsd1, Pros1, Proser2, Prpf18, Prpf19, Prpf3, Prpf38a, Prpf39, Prpf4, Prpf40a, Prpf4b, Prpf6, Prps1, Prps1l3, Prps2, Prpsap1, Prpsap2, Prr12, Prr13, Prr14, Prr14l, Prr23a1,
Prr23a3, Prrc1, Prrc2a, Prrc2c, Prrg1, Prrg2, Prrg3, Prrg4, Prrt2, Prss36, Prss41, Prss42, Prx, Psen1, Psen2, Psip1, Psma1, Psma3, Psma4, Psma6, Psma7, Psma8, Psmb1, Psmb2, Psmb4,
Psmb7, Psmc1, Psmc3, Psmc3ip, Psmc4, Psmc5, Psmc6, Psmd1, Psmd11, Psmd12, Psmd13, Psmd14, Psmd2, Psmd3, Psmd5, Psmd6, Psmd7, Psmd8, Psmd9, Psme1, Psme3, Psme3ip1, Psme4, Psmf1, Psmg1,
Psmg2, Psmg3, Pspc1, Psph, Pstk, Ptbp1, Ptcd1, Ptcd2, Ptcd3, Ptch2, Ptdss1, Ptdss2, Pten, Ptger4, Ptges, Ptges2, Ptges3, Ptgfrn, Ptgr1, Ptgr2, Ptk2, Ptk7, Ptma, Ptms, Ptov1,
Ptp4a2, Ptp4a3, Ptpa, Ptpdc1, Ptpn1, Ptpn11, Ptpn12, Ptpn13, Ptpn14, Ptpn2, Ptpn21, Ptpn23, Ptpn3, Ptpn4, Ptpra, Ptprf, Ptprg, Ptprj, Ptprk, Ptprs, Ptrh2, Pts, Pttg1, Pttg1ip, Puf60,
Pum1, Pum2, Purb, Purg, Pus1, Pus10, Pus3, Pus7, Pus7l, Pusl1, Pvr, Pwp1, Pwp2, Pwwp2a, Pwwp3a, Pxk, Pxmp2, Pxmp4, Pxn, Pxt1, Pxylp1, Pycard, Pycr3, Pygl, Pygo2,
Pym1, Pyroxd1, Qdpr, Qki, Qpctl, Qrich1, Qser1, Qsox1, Qtgal, Qtrt2, R3hcc1, R3hcc1l, R3hdm1, R3hdm2, R3hdm4, Rab10, Rab11a, Rab11fip4, Rab11fip5, Rab12, Rab13, Rab14, Rab18, Rab1a, Rab1b,
Rab22a, Rab23, Rab24, Rab27a, Rab2a, Rab2b, Rab30, Rab33b, Rab34, Rab35, Rab37, Rab3b, Rab3d, Rab3gap1, Rab3gap2, Rab3il1, Rab3ip, Rab40b, Rab40c, Rab43, Rab4a, Rab5a, Rab5b, Rab5if, Rab6a,
Rab6b, Rab7, Rab8a, Rab8b, Rab9, Rabac1, Rabep1, Rabepk, Rabgap1, Rabgap1l, Rabggta, Rabggtb, Rabif, Rabl2, Racgap1, Rack1, Rad1, Rad17, Rad18, Rad23a, Rad23b, Rad51, Rad51ap1, Rad51b, Rad51c
